Organism: Xenopus laevis
Source: Alliance of Genome Resources disease annotations
Evidence codes: IEA electronic annotation

Associated genes (1):
- tg.L (thyroglobulin L homeolog): implicated via orthology, IEA based on TG (Hsa)

Disease: thyroid dyshormonogenesis 3
A familial thyroid dyshormonogenesis that has material basis in homozygous or compound heterozygous mutation in TG on chromosome 8q24.22.
Identifier: DOID:0112187
Synonyms: congenital hypothyroidism due to dyshormonogenesis 3; genetic defect in thyroid hormonogenesis 3; IODOTYROSYL COUPLING DEFECT; TDH3
Parent terms: is a autosomal recessive disease; is a familial thyroid dyshormonogenesis
